Organism: Homo sapiens
Source: Enrichr library Rummagene signatures
Set type: gene sets mined from supplementary tables of open-access papers
Resource: https://rummagene.com/

Labelled up (1956):
AACS, AADAT, AAK1, AASDH, AASS, ABAT, ABCA3, ABCB1, ABCC4, ABHD14B, ABHD15, ABHD18, ABHD2, ABHD5, ABHD6, ABLIM1, ABRAXAS1, ABT1, ABTB2, ACACB, ACAD10, ACADVL, ACAP3, ACAT2, ACP6,
ACSL4, ACSL5, ACSS2, ACTG1, ACTL10, ACTN4, ACVR1, ACVR2A, ADAM22, ADAM8, ADAMTS1, ADAMTS13, ADAMTSL4, ADARB1, ADCY1, ADCY4, ADCY9, ADI1, ADM, ADPGK, ADPRM, ADRA1B, ADRB2, AFDN, AFMID,
AGFG2, AGO4, AGPAT4, AGR2, AHCYL2, AHNAK, AHNAK2, AIF1L, AJUBA, AKAP1, AKAP7, AKR1C1, AKR1C2, AKR1C3, AKR1C4, AKR1E2, ALAD, ALCAM, ALDH1L2, ALDH3B2, ALDH4A1, ALDH5A1, ALDOC, ALG2, ALG6,
ALKAL2, ALKBH3, ALKBH8, ALS2, ALX4, AMBRA1, AMFR, AMIGO1, AMIGO3, AMMECR1L, AMN1, AMOTL2, AMPD2, AMY1A, AMY1B, AMY1C, AMY2A, AMY2B, ANGPTL4, ANKH, ANKIB1, ANKLE1, ANKRD13A, ANKRD29, ANO1,
ANO9, ANP32E, ANPEP, ANTXR2, ANXA3, AOC3, AOX1, AP1G1, AP1G2, AP1S2, AP3B2, AP3D1, AP4B1, APAF1, APBA2, APLF, APMAP, APOBEC3B, APOBEC3D, APOBEC3F, APOBEC3G, APOBEC3H, APOD, APOL1, APOL2,
APOL6, APOLD1, APOO, AQP1, ARAF, ARAP1, AREG, ARHGAP26, ARHGAP31, ARHGAP4, ARHGAP44, ARHGDIB, ARHGEF16, ARHGEF17, ARHGEF18, ARHGEF19, ARHGEF25, ARHGEF28, ARHGEF3, ARHGEF4, ARHGEF40, ARHGEF5, ARL13B, ARL14, ARL15,
ARL4A, ARL6IP1, ARMH4, ARRDC4, ARVCF, ASB1, ASB13, ASNS, ASPH, ASPHD2, ATF3, ATF4, ATF6B, ATG12, ATG13, ATG4A, ATG4B, ATIC, ATP10D, ATP6V0A1, ATP6V1B2, AVIL, AVPI1, AZGP1, B2M,
B3GLCT, B4GALT2, BAG2, BAHD1, BAIAP2, BAMBI, BANP, BASP1, BBS2, BBS7, BCAM, BCAP29, BCAT1, BCKDHB, BCL2L1, BCL6, BCL7A, BCR, BDH1, BECN1, BET1L, BEX3, BGN, BHLHE41, BICDL1,
BIRC8, BLOC1S3, BMERB1, BMP4, BNIP2, BPHL, BPNT2, BRD8, BSG, BSN, BTBD1, BTBD10, BTBD19, BTG1, BTN2A1, BTN2A2, BTN2A3P, BZW2, C1R, C1S, CA11, CA12, CA13, CA9, CABLES1,
CABP1, CACNB3, CACTIN, CALB2, CALCOCO2, CALD1, CALHM2, CAMLG, CAP2, CAPN1, CAPN8, CAPRIN2, CAPZA2, CAST, CAT, CAV1, CAV2, CAVIN1, CBR4, CCBE1, CCDC126, CCDC159, CCDC24, CCDC32, CCDC66,
CCDC69, CCDC71L, CCDC8, CCDC82, CCDC85B, CCDC90B, CCDC97, CCHCR1, CCL20, CCN1, CCN2, CCN5, CCND1, CCNG1, CCNL2, CD164, CD24, CD44, CD55, CD59, CD68, CDC14A, CDC23, CDC37L1, CDC42EP4,
CDH1, CDH13, CDH2, CDIN1, CDK12, CDK14, CDK18, CDK5R1, CDKN1A, CDKN2AIP, CDKN2D, CDO1, CDR2, CDS1, CDV3, CEACAM1, CEACAM5, CEACAM6, CEACAM7, CEBPA, CEMIP2, CENPO, CEP104, CEP164, CEP57,
CEP63, CEP85L, CEP89, CERT1, CES1, CES1P1, CFAP20DC, CFAP263, CFH, CGGBP1, CGN, CHD3, CHFR, CHI3L1, CHKA, CHMP4C, CHMP6, CHMP7, CHN1, CHP1, CHRDL1, CHRNA5, CHST11, CHST2, CHST7,
CHTF8, CIC, CIRBP, CISD2, CISD3, CITED2, CKAP4, CKB, CKLF, CKMT1A, CKMT1B, CLASP2, CLBA1, CLDN1, CLDN15, CLGN, CLIC1, CLIP4, CLK1, CLMN, CLPTM1, CLPTM1L, CLSTN2, CLU, CMIP,
CMYA5, CNDP2, CNEP1R1, CNNM3, CNNM4, CNOT4, CNPY4, CNRIP1, CNTN1, CNTNAP1, COBL, COG5, COL16A1, COL17A1, COL27A1, COL4A4, COL6A3, COL8A1, COL9A3, COMMD8, COMTD1, COPG2, COPZ2, COQ10A, COTL1,
CPA4, CPD, CPED1, CPLANE1, CPNE1, CPT1A, CPZ, CREB3, CREB5, CREG1, CRIM1, CRISPLD1, CRISPLD2, CRLS1, CRNKL1, CROCC, CROT, CRTC1, CRY2, CRYGS, CSGALNACT1, CSGALNACT2, CSNK1E, CSPG4, CSRNP1,
CSRP2, CTDSPL, CTHRC1, CTNNBIP1, CTPS1, CTPS2, CTSA, CTSB, CTSH, CTSL, CTSV, CTSZ, CUL4A, CUL9, CWC25, CX3CL1, CXCL1, CXCL2, CXCL3, CYB561D2, CYB5D2, CYB5R2, CYBA, CYBB, CYBRD1,
CYC1, CYFIP2, CYLD, CYP1B1, CYP2U1, CYSTM1, CYTH2, DACT3, DAP, DARS2, DAXX, DBN1, DCBLD1, DCLRE1B, DCUN1D2, DDIT3, DDR1, DDX10, DDX20, DDX31, DEF6, DELE1, DENND1B, DENND2C, DENND4A,
DENND6A, DEPTOR, DERPC, DGKA, DHRS2, DHX30, DHX40, DIABLO, DISP1, DIXDC1, DLC1, DMAC2, DMBT1, DMTF1, DMXL2, DNAAF5, DNAH12, DNAJB1, DNAJB4, DNAJB6, DNAJB9, DNAJC1, DNAJC11, DNAJC24, DNM1,
DNM3, DOCK4, DOLPP1, DPP9, DPYSL3, DRAM2, DSE, DTL, DTNA, DUSP1, DUSP14, DUSP18, DUSP3, DUSP5, DUSP6, DVL1, DVL1P1, DXO, DZIP1L, DZIP3, E2F2, E2F3, EAF1, EARS2, ECE1,
ECHDC2, ECHDC3, ECI2, ECM1, EEF1A2, EEF1AKMT3, EEF2, EEIG1, EEPD1, EFEMP1, EFNA5, EFR3B, EGLN3, EGR1, EHBP1L1, EHD1, EHD3, EHMT2, EI24, EIF1, EIF2AK3, EIF4B, ELAC1, ELF4, ELL2,
ELMOD2, ELOF1, ELOVL6, ELP1, EMB, EMC10, EML1, EML3, EML6, ENG, ENOX2, ENPP1, ENTR1, EPB41L5, EPC2, EPDR1, EPGN, EPHA2, EPM2A, EPM2AIP1, EPOR, EPPK1, ERAP1, ERCC1, ERCC6L,
EREG, ERG, ERGIC1, ERO1B, ERRFI1, ESRP1, ESYT1, ETFDH, ETHE1, ETNK2, ETS1, ETS2, ETV5, ETV6, EVA1C, EVI2B, EVPL, EXOC3, FAAP100, FAAP20, FADS1, FADS2, FAM107B, FAM110C, FAM131A,
FAM13B, FAM167A, FAM177A1, FAM184A, FAM193B, FAM228B, FAM241A, FAM43A, FAM53C, FAM78B, FAM81A, FANCC, FANCE, FANCG, FANCL, FAP, FASTKD3, FASTKD5, FBLIM1, FBP1, FBXL14, FBXO17, FBXO2, FBXO21, FBXO3,
FBXO32, FBXO33, FBXO38, FBXO43, FBXO44, FBXO6, FBXW5, FBXW8, FCHSD1, FCHSD2, FERMT1, FGF18, FGF2, FGFBP1, FGFR1, FGFR3, FHIP1B, FHL1, FHL2, FHL3, FHOD1, FIG4, FIGN, FITM2, FKBP14,
FKBP5, FLCN, FLOT1, FMNL1, FMNL2, FN1, FN3KRP, FNBP1, FNIP1, FOS, FOSL2, FOXD1, FOXF2, FOXI1, FOXN2, FOXRED1, FOXRED2, FRMD6, FSIP1, FTL, FTO, FTSJ1, FUCA1, FUT8, FYN,
FYRD1, FZD1, FZD7, FZD8, GAB1, GABRP, GADD45A, GALK2, GALNT10, GALNT12, GALT, GAMT, GAN, GAS1, GAS6, GATAD1, GATB, GATC, GATM, GBA2, GBGT1, GCA, GCC1, GCHFR, GCLC,
GCNT2, GDA, GDAP1, GDAP2, GDF11, GEMIN7, GGA2, GJB3, GJC2, GLA, GLCCI1, GLDC, GLMN, GMPR, GNA11, GNA15, GNAI1, GNB5, GNG12, GNPAT, GNPDA1, GOLGA7B, GOSR2, GP1BA, GPATCH11,
GPD2, GPM6B, GPNMB, GPR160, GPR87, GPRC5A, GPSM3, GPX8, GRAMD1B, GRAMD1C, GRAMD2A, GRAMD2B, GRB7, GRID1, GRK5, GRWD1, GSDME, GSK3A, GSN, GSTCD, GSTM3, GSTO2, GTF2H1, GTPBP10, GULP1,
H1-0, H2BC13, HACE1, HACL1, HADHA, HADHB, HAP1, HAPSTR1, HAS3, HAUS3, HAUS5, HBEGF, HCN3, HDAC8, HDHD2, HEBP2, HELQ, HERPUD1, HINFP, HINT2, HIP1, HLA-DQB1, HLA-DQB2, HLA-DRA, HMGCLL1,
HMOX1, HNRNPA0, HNRNPU, HPDL, HPRT1, HRH1, HS3ST1, HS3ST2, HSD17B4, HSPA12A, HSPA4L, HSPA5, HSPB8, HTR7, HYCC1, HYI, IAH1, ICAM5, ICE1, ID1, ID3, IDH3B, IDS, IDUA, IFFO2,
IFI27, IFI27L1, IFI27L2, IFI35, IFIT2, IFNLR1, IFRD1, IFT43, IFTAP, IGBP1, IGBP1C, IGFBP3, IL13RA1, IL15, IL18R1, IL1R1, IL1RAPL1, IL20RA, IL27RA, IL6, IL7, IL7R, IMPDH2, INA, INAVA,
INHA, INMT, INPP4A, INPPL1, INSR, INTS11, INTS6L, IP6K1, IP6K2, IQGAP1, IQSEC2, IRAK1, IRF1, IRF5, IRF6, IRF9, IRS1, IRX2, ISCU, ISG15, ISG20, ISM1, ITFG1, ITFG2, ITGA1,
ITGA2, ITGA3, ITGA4, ITGB4, ITGB5, ITGBL1, ITM2B, ITPKB, ITPKC, ITPR1, ITPR2, ITPRID2, IVD, JAG1, JARID2, JMJD7, JUN, JUND, KANSL2, KAT2A, KATNBL1, KBTBD7, KCNK2, KCTD15, KCTD6,
KDM3B, KDSR, KHDRBS3, KIAA1328, KIF3B, KIF5C, KITLG, KLC1, KLF11, KLF4, KLF5, KLF6, KLHDC4, KLHL17, KLHL21, KLHL24, KLHL28, KLHL29, KLHL42, KLRG2, KMT5B, KPTN, KRABD5, KRT10, KRT14,
KRT15, KRT17, KRT18, KRT5, KRT6A, KRT6B, KRT6C, L2HGDH, L3HYPDH, LAD1, LAG3, LAMA1, LAMA3, LAMB3, LAMC2, LAMP3, LARGE1, LARS2, LBH, LCA5, LCMT2, LDLR, LDLRAP1, LEAP2, LEPR,
LGALS3, LGALS3BP, LGMN, LGR4, LHFPL2, LIFR, LILRA1, LILRA2, LILRA3, LILRA4, LILRA6, LILRB1, LILRB2, LILRB5, LIMA1, LIMCH1, LIN7C, LIPG, LMNA, LOXL2, LPCAT2, LPCAT3, LPIN2, LPL, LPXN,
LRAT, LRCH2, LRG1, LRIG3, LRP10, LRP8, LRRC28, LRRC40, LRRC41, LRRC49, LRRC57, LRRC8A, LSM2, LTA4H, LTBP1, LTBP2, LTBP3, LTV1, LUC7L, LUM, LURAP1L, LY6G5B, LY6G5C, LY6K, LYG2,
LYPD3, LYRM1, LYRM7, LYRM9, LYSMD2, LYSMD4, LYST, LZTS2, MAFB, MAL, MAN1A1, MAN2A1, MAN2B2, MAN2C1, MANBA, MAOB, MAP1LC3B, MAP1LC3B2, MAP2K3, MAP3K14, MAP3K15, MAP3K3, MAP3K4, MAP4K2, MAP4K4,
MAPK13, MAPK14, MAPK3, MAPKBP1, MARCO, MASP2, MAT2A, MATK, MATN2, MAU2, MBNL3, MBP, MCAM, MCF2, MCM3, MCM8, MCRIP1, MCTP2, MDFI, MEA1, MEGF6, MEIS2, MEIS3, MEIS3P1, MEIS3P2,
MELTF, MET, METTL14, METTL21A, METTL25B, MEX3A, MEX3B, MFAP2, MFAP3L, MFGE8, MFSD12, MFSD2A, MGAT4A, MICA, MICAL3, MICB, MIEN1, MINDY3, MKKS, MLKL, MLLT11, MLLT3, MLPH, MLYCD, MMACHC,
MME, MMP14, MMP15, MNDA, MOCOS, MOV10, MPDZ, MPPE1, MR1, MREG, MRNIP, MROH1, MRPL10, MRPL45, MRPS10, MRPS15, MRPS18B, MRPS27, MRRF, MSANTD2, MSRB3, MSS51, MST1R, MT-ATP8, MT-ND3,
MT1X, MT2A, MTCH1, MTCL3, MTERF1, MTHFR, MTHFS, MTMR1, MTMR10, MTMR3, MTMR9, MTRR, MXD1, MXD4, MYH10, MYH15, MYLIP, MYO1D, MYO5B, MYO7B, MYO9A, MYO9B, MYPN, MZF1, NAA25,
NABP1, NADSYN1, NAGK, NAGLU, NALF2, NANOS1, NAP1L3, NAP1L5, NAPRT, NARF, NATD1, NAV2, NBEA, NCAM1, NCEH1, NCKIPSD, NCOA5, NDRG4, NDUFS1, NEBL, NECTIN1, NEDD1, NEDD4L, NEDD9, NEIL2,
NEK6, NELL2, NEO1, NFATC1, NFE2L1, NFKBIB, NFKBIZ, NGEF, NGFR, NIBAN1, NIBAN2, NID2, NINJ1, NIPA1, NIPAL3, NIPBL, NKX3-1, NLK, NLRC5, NLRP1, NLRP2, NLRP7, NLRX1, NMI, NMNAT1,
NMNAT3, NMRK1, NOCT, NOG, NOL4L, NOS1AP, NPAS2, NPC2, NPFF, NPHP3, NPL, NPLOC4, NPNT, NPTN, NR1D2, NR3C2, NR4A1, NRGN, NRIP2, NSD1, NSMCE3, NSMCE4A, NSUN2, NSUN6, NT5C,
NT5DC2, NT5DC3, NT5E, NTN4, NUAK1, NUB1, NUCB2, NUDT16L1, NUDT18, NUDT19, NUDT3, NUFIP2, NUP153, NUP50, NUP88, NXN, OAF, OAS1, OASL, OAT, OBSCN, OBSL1, OCEL1, OCLN, OFD1,
OGDH, OPA3, OPN3, ORAI2, ORC5, ORMDL3, OS9, OSBP2, OSBPL3, OSBPL5, OSBPL6, OSBPL8, OSMR, OSTM1, OTULINL, OTX1, OVGP1, OVOL2, OXSR1, OXTR, P2RX5, P2RY1, P3H2, PABIR1, PABIR2,
PABPC4L, PADI2, PAG1, PAIP1, PALD1, PANK2, PAQR3, PARP12, PARP14, PARP6, PARP8, PARP9, PAWR, PBX2, PC, PCDH10, PCDH9, PCED1B, PCLO, PCNX4, PCOLCE2, PCSK5, PCSK6, PCYT2, PDCD1LG2,
PDE10A, PDE2A, PDE4A, PDE4B, PDE4D, PDE8A, PDIK1L, PDK1, PDK2, PDK4, PDLIM5, PDLIM7, PDSS2, PEF1, PELI1, PEMT, PERP, PEX10, PEX5, PGBD1, PGBD2, PGM1, PGM3, PHC2, PHLDA1,
PHLDB2, PI4KA, PIBF1, PIGH, PIGL, PIGO, PIK3R1, PILRB, PIM2, PIP4K2A, PIP4K2B, PIP5K1B, PIR, PKIA, PKIG, PLAAT1, PLAAT3, PLAT, PLAU, PLCB2, PLCD3, PLD3, PLD5, PLEC, PLEKHA2,
PLEKHB2, PLEKHF1, PLEKHG4, PLEKHM1, PLK2, PLOD1, PLPP1, PLPP3, PLPP5, PLPPR2, PLRG1, PLS3, PLSCR4, PLXNB2, PMAIP1, PMP22, PNPLA2, PNPLA3, PNPLA8, PNPO, PNRC1, PODXL, POFUT2, POLB, POLD4,
POLDIP2, POLG, POLR2J, POLR2J2, POLR2J3, POLR3E, POMGNT1, POP4, POPDC2, PORCN, PPARG, PPARGC1A, PPIL1, PPL, PPM1D, PPP1R12C, PPP1R13B, PPP1R15A, PPP1R18, PPP1R1B, PPP1R3D, PPP2R5D, PRDM13, PREX1, PRKAB1,
PRKAR2A, PRKAR2B, PRKCA, PRKCH, PRKD1, PRMT3, PRMT6, PRNP, PROSER2, PRPF39, PRPH, PRRG1, PRSS12, PRSS21, PRXL2B, PSD4, PSG1, PSG3, PSG4, PSG6, PSG7, PSG8, PSG9, PSKH1, PSMB2,
PSMB8, PSMF1, PTER, PTGER2, PTGER4, PTGFR, PTHLH, PTK2B, PTK7, PTN, PTPDC1, PTPN13, PTPN23, PTPN3, PTPRA, PTPRE, PUS7L, PXN, PYHIN1, QRFPR, RAB11FIP4, RAB14, RAB27B, RAB30, RAB33B,
RAB3GAP1, RAB3IP, RAB7A, RABGAP1, RAD17, RAF1, RALBP1, RALGAPA2, RALGDS, RALY, RASEF, RASGRP1, RASGRP3, RASSF3, RASSF5, RBBP7, RBBP8, RBM18, RBM5, RBMX, RCAN1, RCBTB2, RCOR3, REEP6, RELB,
RELN, RETREG1, RETREG3, RETSAT, RFLNB, RFNG, RGL2, RGS14, RGS2, RHEBL1, RHOB, RHOBTB1, RHPN1, RHPN2, RHPN2P1, RIC1, RIC8A, RIMKLB, RIMOC1, RMDN3, RNF103, RNF141, RNF185, RNF19B, RNF208,
RNF38, RNF40, RNF41, RNMT, ROBO4, ROM1, ROR1, RORB, RP2, RPAP1, RPGR, RPL7L1, RPP21, RPS27L, RPS28, RPS6KA2, RRAGA, RRBP1, RSL1D1, RSPRY1, RTF1, RTL8A, RTL8B, RTL8C, RTN2,
RUFY1, RUNDC1, RUNX2, RUNX3, RUSF1, RWDD3, S100A13, S100A4, S100PBP, S1PR3, SAFB2, SAMD10, SAMD5, SAMHD1, SAR1B, SASH1, SASS6, SBDS, SBNO1, SBSN, SCAMP5, SCG5, SCMH1, SCN3B, SCRN1,
SCYL2, SDC2, SDC3, SDC4, SDF2, SDSL, SEC24D, SEC62, SECISBP2, SEL1L, SELENON, SELENOO, SEMA3B, SEMA3C, SEMA4F, SEMA6B, SEMA7A, SERPINB3, SERPINB4, SERPINB6, SERPINI1, SERTAD1, SESN1, SESN3, SFI1,
SFSWAP, SGF29, SGK1, SGSM2, SH3BP1, SH3BP2, SH3GL2, SH3GLB2, SH3KBP1, SH3PXD2A, SH3TC1, SH3TC2, SHANK3, SHISA4, SHLD1, SHROOM3, SIPA1L2, SIRAL1, SIRAL2, SIRT5, SKAP2, SKIC2, SKP1, SLC12A2, SLC12A6,
SLC13A3, SLC15A4, SLC16A5, SLC16A7, SLC16A9, SLC1A1, SLC1A3, SLC20A2, SLC22A23, SLC22A5, SLC25A30, SLC25A43, SLC26A2, SLC29A3, SLC2A13, SLC30A4, SLC31A2, SLC35A5, SLC36A1, SLC37A1, SLC37A4, SLC38A12, SLC39A6, SLC39A9, SLC46A1,
SLC46A3, SLC48A1, SLC4A11, SLC4A3, SLC4A5, SLC4A7, SLC66A3, SLC7A11, SLC7A6, SLC9A1, SLCO1B1, SLCO1B3, SLCO1B7, SLFN5, SLITRK5, SLMAP, SLPI, SMAD2, SMAD3, SMAP2, SMARCA1, SMARCD3, SMG6, SMIM13, SMO,
SMOC1, SMOX, SMPD1, SMPD3, SMTN, SNAI1, SNAP23, SNAP47, SNCG, SNRK, SNX2, SOBP, SOCS1, SOCS2, SORBS1, SOWAHC, SP100, SPAG9, SPATC1L, SPEG, SPG7, SPICE1, SPINT1, SPOP, SPRYD3,
SPSB3, SPTAN1, SQOR, SQSTM1, SRD5A1, SRFBP1, SRGAP1, SRGAP3, SRP54, SRPK1, SRPX2, SRRD, SRXN1, ST3GAL3, ST6GAL1, STARD4, STARD5, STARD7, STARD9, STAT1, STAT3, STC2, STEAP3, STK38, STMN3,
STON2, STOX1, STRA6, STRADA, STRIP2, STX1A, STXBP1, SUCLA2, SUFU, SUGP1, SULT1E1, SUN1, SUOX, SUSD2, SYBU, SYK, SYNGAP1, SYNGR1, SYNM, SYT12, SYTL1, SYTL2, TADA2A, TAF1A, TAF3,
TAF4B, TAMM41, TAOK3, TARS3, TBC1D1, TBC1D10C, TBC1D20, TBC1D9, TBL2, TCAF1, TCEANC2, TCF19, TCF4, TCF7, TCF7L2, TCHP, TCN2, TDRKH, TEAD1, TEAD2, TEAD3, TEC, TECPR1, TECPR2, TENT5C,
TESK2, TEX30, TFIP11, TGFB2, TGFBR2, TGFBR3, TGFBR3L, TGIF1, TGM2, THEM5, THG1L, THOC1, THOP1, THSD4, TIMCC, TINAGL1, TINF2, TJP1, TLE4, TLN2, TLR2, TLR3, TLR4, TLR5, TLX3,
TM7SF2, TM7SF3, TMBIM6, TMED3, TMEM129, TMEM14B, TMEM14C, TMEM14DP, TMEM14EP, TMEM154, TMEM156, TMEM158, TMEM184C, TMEM200B, TMEM223, TMEM237, TMEM267, TMEM268, TMEM41A, TMEM52, TMEM54, TMEM63A, TMEM67, TMEM87A, TMEM9,
TMEM94, TMLHE, TMOD2, TMOD3, TMPRSS5, TMTC1, TMTC2, TMTC3, TMTC4, TMX4, TNFRSF11A, TNFRSF14, TNS1, TNS4, TOB1, TOM1, TOM1L2, TOR1B, TOX, TP53INP2, TPCN1, TPM1, TPMT, TPP1, TPPP,
TPRN, TPST1, TPTEP2-CSNK1E, TRAF6, TRAK1, TRAM2, TRAPPC14, TRIM25, TRIM27, TRIM29, TRIM36, TRIM59, TRIM66, TRIM9, TRMO, TRMT2A, TRMT61A, TRNP1, TSC2, TSC22D1, TSC22D3, TSEN15, TSGA10, TSPAN12, TSPAN33,
TSPAN7, TSPYL1, TSPYL2, TSPYL6, TTC17, TTC19, TTC22, TTC38, TTLL1, TTYH2, TUBB, TUBB1, TUBB2A, TUBGCP4, TUBGCP5, TUBGCP6, TUFT1, TUSC3, TUT4, TWSG1, TXLNB, TYK2, TYSND1, UACA, UBA7,
UBAP1, UBAP2, UBE2B, UBE2E2, UBE2L6, UBE2Z, UBE3A, UBL3, UBLCP1, UBN1, UCHL5, UIMC1, UNC13B, UNC13D, UNC5B, USP31, USP38, USP43, USP45, USP53, UST, UTP11, VAMP1, VAMP3, VANGL2,
VAPA, VARS1, VARS2, VASN, VAV3, VDR, VEZT, VGF, VILL, VIM, VPS11, VPS16, VPS39, VPS41, VPS52, VPS8, VPS9D1, VSIG10L, WAS, WASF3, WASHC4, WDFY1, WDHD1, WDR12, WDR19,
WDR35, WDR5B, WDR73, WFDC2, WFS1, WHAMM, WIPF1, WIPF2, WNK2, WNK4, WNT9A, WSB1, WSB2, WT1, WWC1, XIAP, XPA, XPO5, XYLT1, YARS1, YJU2B, YPEL1, ZBED5, ZBTB21, ZBTB35,
ZC2HC1A, ZC3H10, ZCCHC4, ZDHHC11, ZDHHC11B, ZDHHC21, ZER1, ZFAND3, ZFAND4, ZFAND5, ZFAND6, ZFP30, ZFP36, ZFP36L1, ZFP36L2, ZFTA, ZFTRAF1, ZIC4, ZKSCAN3, ZKSCAN4, ZKSCAN5, ZMYM2, ZMYM3, ZMYM4, ZMYND11,
ZNF117, ZNF146, ZNF18, ZNF185, ZNF202, ZNF23, ZNF235, ZNF239, ZNF266, ZNF276, ZNF362, ZNF420, ZNF486, ZNF490, ZNF503, ZNF506, ZNF512B, ZNF518B, ZNF557, ZNF558, ZNF561, ZNF562, ZNF575, ZNF583, ZNF585A,
ZNF585B, ZNF595, ZNF605, ZNF618, ZNF654, ZNF679, ZNF691, ZNF692, ZNF697, ZNF7, ZNF708, ZNF716, ZNF718, ZNF722, ZNF726, ZNF728, ZNF732, ZNF735, ZNF740, ZNF76, ZNF784, ZNF880, ZNF90, ZSCAN22, ZSCAN5A,
ZSCAN5B, ZSCAN5C, ZSCAN5DP, ZSWIM3, ZSWIM4, ZSWIM6

Set: PMC9942122-mmc6.xlsx-Table S5A-Table S5A Up- Down-Regulated Concensus Chemo-Resistance Signatures In TNBC
Study: PMC9942122
